# MALT lymphoma

Organism: Homo sapiens
Source: Orphanet rare diseases and associated genes

MALT (mucosa-associated lymphoid tissue) lymphoma is a rare form of malignant non-Hodgkin lymphoma that affects B cells and grows at the expense of lymphoid tissue associated with mucous membranes, but also occurs, more rarely, in lymph nodes.

Associated genes (5):
- BCL10 (BCL10 immune signaling adaptor): part of a fusion gene, PMID:25922601 PMID:10319863
- BIRC3 (baculoviral IAP repeat containing 3): part of a fusion gene
- FOXP1 (forkhead box P1): part of a fusion gene, PMID:15703784
- IGH (immunoglobulin heavy locus): part of a fusion gene, PMID:15703784
- MALT1 (MALT1 paracaspase): part of a fusion gene

Identifier: ORPHA:52417
Parent terms: is a Rare miscellaneous disease with inflammatory bowel disease; is a Marginal zone lymphoma
